# CLEC4A

Organism: Homo sapiens
Source: Harmonizome dataset Pathway Commons Protein-Protein Interactions
Set type: interacting protein
Association: protein-protein associations from low-throughput or high-throughput protein-protein interaction data
Measurement: association by data aggregation

C-type lectin domain family 4, member A. This gene encodes a member of the C-type lectin/C-type lectin-like domain (CTL/CTLD) superfamily. Members of this family share a common protein fold and have diverse functions, such as cell adhesion, cell-cell signalling, glycoprotein turnover, and roles in inflammation and immune response. The encoded type 2 transmembrane protein may play a role in inflammatory and immune response. Multiple transcript variants encoding distinct isoforms have been identified for this gene. This gene is closely linked to other CTL/CTLD superfamily members on chromosome 12p13 in the natural killer gene complex region. [provided by RefSeq, Jul 2008] (NCBI Entrez Gene Database, 50856)

Genes (1):
PTPN6

Link: http://www.ncbi.nlm.nih.gov/gene/50856
